Organism: Rattus norvegicus
Source: Gene Ontology annotations
Aspect: biological process
Evidence codes: IEA electronic annotation; ISO sequence orthology

Genes annotated directly (3):
- Cep120 (centrosomal protein 120): involved in, IEA
- Cpap (centrosome assembly and centriole elongation protein): involved in, IEA
- Stx18 (syntaxin 18): involved in, ISO

Further genes annotated to more specific terms (93):
- Ccp110 (centriolar coiled-coil protein 110)
- Gpsm2 (G-protein signaling modulator 2)
- Dzip1 (DAZ interacting zinc finger protein 1)
- Kctd17 (potassium channel tetramerization domain containing 17)
- Ift88 (intraflagellar transport 88)
- Wipi1 (WD repeat domain, phosphoinositide interacting 1)
- Pdcd6ip (programmed cell death 6 interacting protein)
- Wdr45 (WD repeat domain 45)
- Atg5 (autophagy related 5)
- Poc1b (POC1 centriolar protein B)
- Crocc (ciliary rootlet coiled-coil, rootletin)
- Atg2a (autophagy related 2A)
- Cnot1 (CCR4-NOT transcription complex, subunit 1)
- Snx7 (sorting nexin 7)
- Nup62 (nucleoporin 62)
- Pip4k2b (phosphatidylinositol-5-phosphate 4-kinase type 2 beta)
- Entr1l1 (endosome associated trafficking regulator 1 like 1)
- Pip4k2c (phosphatidylinositol-5-phosphate 4-kinase type 2 gamma)
- Caprin1 (cell cycle associated protein 1)
- Wrap73 (WD repeat containing, antisense to TP73)
- Kctd10 (potassium channel tetramerization domain containing 10)
- Sdc4 (syndecan 4)
- Htt (huntingtin)
- Cnot6 (CCR4-NOT transcription complex, subunit 6)
- Ccdc15 (coiled-coil domain containing 15)
- Plk4 (polo-like kinase 4)
- Rabl3 (RAB, member of RAS oncogene family-like 3)
- Numa1 (nuclear mitotic apparatus protein 1)
- Entr1l3 (endosome associated trafficking regulator 1 like 3)
- Septin7 (septin 7)
- Ppp1r35 (protein phosphatase 1, regulatory subunit 35)
- Ralb (RAS like proto-oncogene B)
- Pqbp1 (polyglutamine binding protein 1)
- Mapk15 (mitogen-activated protein kinase 15)
- Stil (STIL, centriolar assembly protein)
- Gsk3b (glycogen synthase kinase 3 beta)
- Trim32 (tripartite motif-containing 32)
- Arhgap35 (Rho GTPase activating protein 35)
- Spag5 (sperm associated antigen 5)
- Pan2 (poly(A) specific ribonuclease subunit PAN2)
- Hsf1 (heat shock transcription factor 1)
- Cul3 (cullin 3)
- Entr1 (endosome associated trafficking regulator 1)
- Sh3glb1 (SH3 domain -containing GRB2-like endophilin B1)
- Usp33 (ubiquitin specific peptidase 33)
- Sass6 (SAS-6 centriolar assembly protein)
- Atm (ATM serine/threonine kinase)
- Nme4 (NME/NM23 nucleoside diphosphate kinase 4)
- Mns1 (meiosis-specific nuclear structural 1)
- Rab3gap2 (RAB3 GTPase activating non-catalytic protein subunit 2)
- Hif1a (hypoxia inducible factor 1 subunit alpha)
- Vps4b (vacuolar protein sorting 4 homolog B)
- Rab3gap1 (RAB3 GTPase activating protein catalytic subunit 1)
- Snx18 (sorting nexin 18)
- Bbs4 (Bardet-Biedl syndrome 4)
- Sdc1 (syndecan 1)
- Becn1 (beclin 1)
- Septin9 (septin 9)
- Ubap2l (ubiquitin associated protein 2-like)
- Hap1 (huntingtin-associated protein 1)
- Atmin (ATM interactor)
- Tmem67 (transmembrane protein 67)
- Moap1 (modulator of apoptosis 1)
- Rp1 (RP1, axonemal microtubule associated)
- Entr1l2 (endosome associated trafficking regulator 1 like 2)
- Cnot2 (CCR4-NOT transcription complex, subunit 2)
- Saxo1 (stabilizer of axonemal microtubules 1)
- Snx30 (sorting nexin family member 30)
- Ccdc88a (coiled-coil and HOOK domain protein 88A)
- Snx4 (sorting nexin 4)
- Dynll1 (dynein light chain LC8-type 1)
- Cep295 (centrosomal protein 295)
- Cep135 (centrosomal protein 135)
- Pan3 (poly(A) specific ribonuclease subunit PAN3)
- Ttbk2 (tau tubulin kinase 2)
- Dync1h1 (dynein cytoplasmic 1 heavy chain 1)
- Atg7 (autophagy related 7)
- Elapor1 (endosome-lysosome associated apoptosis and autophagy regulator 1)
- Chek2 (checkpoint kinase 2)
- Zmynd10 (zinc finger, MYND-type containing 10)
- Tapt1 (transmembrane anterior posterior transformation 1)
- Pip4k2a (phosphatidylinositol-5-phosphate 4-kinase type 2 alpha)
- Sdcbp (syndecan binding protein)
- Fuz (fuzzy planar cell polarity protein)
- Saxol1 (stabilizer of axonemal microtubules like 1)
- Cnot6l (CCR4-NOT transcription complex, subunit 6-like)
- Ift20 (intraflagellar transport 20)
- Mark4 (microtubule affinity regulating kinase 4)
- Lrsam1 (leucine rich repeat and sterile alpha motif containing 1)
- Rab11fip3 (RAB11 family interacting protein 3)
- Tmem216 (transmembrane protein 216)
- Rbx1 (ring-box 1)
- Ulk1 (unc-51 like autophagy activating kinase 1)

GO term: positive regulation of organelle assembly
Any process that activates or increases the frequency, rate or extent of organelle assembly.
Identifier: GO:1902117
Synonyms: up regulation of organelle assembly; up-regulation of organelle assembly; upregulation of organelle assembly
Parent terms: is a positive regulation of organelle organization; is a positive regulation of cellular component biogenesis; is a regulation of organelle assembly
Regulates: positively regulates organelle assembly
Child terms with annotated genes: positive regulation of cytoplasmic mRNA processing body assembly (6); positive regulation of cilium assembly (43); positive regulation of centriole replication (11); positive regulation of cytoplasmic stress granule assembly (6); positive regulation of extracellular exosome assembly (4); positive regulation of spindle assembly (5); positive regulation of autophagosome assembly (24)
